# histone H4K5ac reader activity

Organism: Bos taurus
Source: Gene Ontology annotations
Aspect: molecular function
Evidence codes: ISS sequence or structural similarity

A histone reader that recognizes a histone H4 acetylated at lysine 5.

Genes annotated directly (1):
- BRD2 (bromodomain containing 2): enables, ISS

Identifier: GO:0140012
Parent terms: is a histone H4 reader activity
